neurotransmitter loading into synaptic vesicle (GO:0098700)
Homo sapiens, miEAA, GO Annotations indirect mature

microRNAs (7):
- hsa-miR-148b-3p
- hsa-miR-335-5p
- hsa-miR-4639-5p
- hsa-miR-26b-5p
- hsa-miR-100-5p
- hsa-miR-6507-5p
- hsa-miR-431-5p
